# Lafora disease

Organism: Caenorhabditis elegans
Source: Alliance of Genome Resources disease annotations
Evidence codes: IEA electronic annotation

A progressive myoclonus epilepsy characterized by myoclonus and/or generalized seizures, visual hallucinations, and progressive neurological decline with onset between 8 and 18 years of age that has material basis in homozygous or compound heterozygous mutation in either NHLRC1 on chromosome 6p22.3 or EPM2A on chromosome 6q24.3.

Associated genes (1):
- gsy-1 (Glycogen): implicated via orthology, IEA based on GYS1 (Hsa), Glys (Dme)

Further genes annotated to more specific terms (1):
F40G9.19

Identifier: DOID:3534
Synonyms: epilepsy, progressive myoclonic 2; EPM2; Lafora's disease; Lafora body disease; Lafora body disorder; Lafora myoclonic epilepsy
Parent terms: is a autosomal recessive disease; is a progressive myoclonus epilepsy; is a Nervous System Heredodegenerative Disorders
Child terms with annotated genes: Lafora disease 2 (1)
